# TNFAIP6

Organism: Homo sapiens
Source: Harmonizome dataset Pathway Commons Protein-Protein Interactions
Set type: interacting protein
Association: protein-protein associations from low-throughput or high-throughput protein-protein interaction data
Measurement: association by data aggregation

tumor necrosis factor, alpha-induced protein 6. The protein encoded by this gene is a secretory protein that contains a hyaluronan-binding domain, and thus is a member of the hyaluronan-binding protein family. The hyaluronan-binding domain is known to be involved in extracellular matrix stability and cell migration. This protein has been shown to form a stable complex with inter-alpha-inhibitor (I alpha I), and thus enhance the serine protease inhibitory activity of I alpha I, which is important in the protease network associated with inflammation. This gene can be induced by proinflammatory cytokines such as tumor necrosis factor alpha and interleukin-1. Enhanced levels of this protein are found in the synovial fluid of patients with osteoarthritis and rheumatoid arthritis.[provided by RefSeq, Dec 2010] (NCBI Entrez Gene Database, 7130)

Genes (3):
- ACAN (aggrecan)
- THBS1 (thrombospondin 1)
- UBC (ubiquitin C)

Link: http://www.ncbi.nlm.nih.gov/gene/7130
